RELB (RELB proto-oncogene, NF-kB subunit) (part 1 of 6)
Homo sapiens, GTRD 20.06

Method: at least one ChIP-seq meta-cluster of the factor in the promoter, -1000 to +100 bp from the transcription start site

Bound genes (15566):
ENSG00000270753, NDUFS7, ENSG00000279257, SYT9-AS1, IDH1, ZKSCAN1, IQCK, CPT1B, LINC01761, SPIDR, CEPT1, TXNRD2, LRFN4, GPHRB, LOC101929609, ARID3A, TACO1, FAM186B, ENSG00000261202, WDR41, LARS1, PDGFA, TRDD3, NBAS, AC254629.1,
ARPC3, XYLB, BOLA3-DT, STIL, AL158151.3, NICOL1, AL031123.2, HDAC1, ENSG00000234678, IFIT3, TRAJ43, CCDC127, PLCD1, TMEM30A-DT, PPP2R3C, AC036214.2, RNA5SP328, MIR4795, LOC101929021, ID1, TMEM126A, LHCGR, TRAV26-1, JADE2, ENSG00000248161,
CYB561A3, PTBP3, SMCO4, ABCA3, KLHL8, RNU7-155P, DCP2, EXTL2, CEP126, SACK1D, KPNA1, TMEM167A, TMEM14A, IL17RD, ENSG00000254678, MICOS10, TRAF4, AL035250.2, TMEM138, ENSG00000181227, ENSG00000197943, JOSD1, TTLL12, NADK, TMEM65,
MYRF, ZNF487, CYTIP, RN7SL302P, BOP1, PI4KA, SPATA2L, CASC3, ENSG00000223546, PRICKLE2, PLAG1, ERAP1, HSP90B1, PPP1R3F, GLMN, PDXP, NELFE, EFR3A, EXPH5, KDM5A, ASCC2, CCDC167, AAMP, NUDT5, SCFD1,
DORIP1, ULK3, SDHAP3, MIR5680, ENSG00000254732, DAP3, ABCG1, MED9, FARSA, CCDC125, ELOVL5, FABP5P3, AGPAT3, ZRANB2, KMO, AHCYL1, NBPF14, ENSG00000120341, POLDIP2, TAF5L, ACOT13, UBE2J2, UQCC6, WDR31, MRPL43,
ENSG00000268723, MOAP1, PPP4R2, PGBD2, DNAJA3, TNFAIP3, OSBP2, AL160286.3, RPS10P13, SPAG16, CDR2, VPS29, ENSG00000225673, RPF1, YTHDF2, USP3-AS1, CCDC142, ENSG00000184523, CLHC1, ASPHD2, CTPS1, PLA1A, SLC39A11, AP000769.2, AL121845.4,
AC108136.1, TBCCD1, IL16, AMN1, LOC101927708, TG, DR1, POLR3G, ZNF764, GUSBP1, MMP15, ECSIT, DANCR, ENSG00000279431, NPRL2, MIR4507, ENSG00000158747, PHF12, MNAT1, RPL23AP79, USB1, OXCT1, UBQLN1-AS1, BZW1-AS1, SNORD114-10,
MREG, ASPSCR1, SPTBN5, TTC27, THOC1, RFC3, TOMM22, GTF2A1, SCARB2, RB1, CDC25C, ENSG00000244627, SNORA75, ENSG00000264538, RAD54L2, PRCC, SPATA20, STAT6, PDE7B, TK1, ZNF814, MAN2C1, NXPE2, PTPN23-DT, MARCHF3,
PELP1-DT, ERCC6, CREB1, NAA10, ENSG00000261884, ENSG00000255339, MIR4521, CHKB-DT, HEMK1, ENSG00000242488, RNA5SP303, CCL15, AKAP2, SUZ12, ENSG00000271855, ENSG00000269590, ENSG00000254140, ARHGAP20, CALM3, AUNIP, TOP2B, MT-TT, METAP2, SLC10A2, ENSG00000244619,
AL162400.2, ULK2, PCCB, DSE, IFT140, MOCOS, IMPDH2, MDH1, CTR9, AC080188.1, LRRCC1, GP1BA, LPCAT3, ITPR1-DT, PLEKHM1P1, CYP17A1, SNAI1, KIF21A, SCYL2P1, RPL7L1, LINC01284, FBXO11, FCER2, FGD2, DNAAF3,
ALMS1P1, TTLL13, MUSK, AZIN1, DOCK7, TRIM62, TMEM217, CASTOR1, EIF1AD, AC073389.1, SIRAL1, SRI, THUMPD3, HARS2, ENSG00000276208, ENSG00000271538, NDUFV1, AC093702.1, MTRR, ENSG00000245904, FBXL14, TCF19, MYO1C, TUBB, CCL28,
MCTP1, MTCO1P52, P4HB, PDIA5, FSD2, NOP56, ENSG00000205579, ARPP21, USP37, SCYL2, IFT22, SHISA9, EHHADH, RANBP17, PHACTR4, PIK3CA, MIF, CBX6, BRWD1P3, RMRP, PICK1, R3HDM2-DT, SEPTIN6, NPTX1, AC006460.1,
TNFRSF8, LOC124900375, INPPL1, CCDC57, UGP2, AC051619.8, HCG27, AC008764.7, SYPL1, NAPA, MRPL28, ENSG00000267314, TOMM5, RAP2B, RPP40, ELF3, IFNLR1, RNF14, ZNF461, IL4R, PRPF19, QDPR, PLCG1, ZNF841, UGDH-AS1,
MCM3AP, ENSG00000280138, TMEM231, ENSG00000255299, KRTAP12-5P, ENSG00000229172, SHC4, MRPL16, TIMMDC1, TMEM130, VTRNA1-3, NT5C, AC133106.1, ZNF200, NT5DC3, EPG5, MDGA1, MAPK7, SPTBN4, ENSG00000281501, TAS1R1, SWI5, AL357078.1, HIRA, FRAT1,
SLC30A9, ABHD14A-ACY1, ENSG00000259609, THAP8, ENSG00000255139, ENSG00000271991, MIR4453HG, C2orf68, SLIRP, LINC00964, NFKBIE, ZNF892, ZNF781, U2SURP, ENSG00000279601, LTO1, SDHD, AC022400.2, AC145285.3, NDUFAF3, ZNF580, TIGD3, ENSG00000233747, APPL1, RPL17P4,
ENSG00000283549, ENSG00000278041, MAP1LC3A, ENSG00000239899, AL590438.1, OCEL1, FKBP4, PTGES3P5, C19orf47, NFKB1, FICD, ENSG00000267905, CASP3, ATRN, NTNG1, ABHD17B, ATP8B1-AS1, TRAV22, RAP1B, AGPAT1, MPST, RUNDC1, ACAD8, PHAF1, LDLRAP1,
ANXA2R-AS1, SLAMF8, RIN3, RAPGEF2, AP4E1, PAPSS2, RNASEH2B, SLCO2B1, NUBP2, TSEN15, RFK, GGT7, MTTP, HACL2, SSNA1, MELTF-AS1, AGPAT2, GLE1, LRRFIP2, SEC16A, CAB39L, CLIC4, MATN2, TM9SF4, MT-TE,
TAB1, LOC105370460, ENSG00000249773, RBBP5, NR2F6, BMS1P4, OGFOD1, ENSG00000260018, LOC124900193, KCNIP3, CDK6, DKKL1, POLR3C, A1BG, GNB5, FBXL16, RNY4, RN7SK, TRIQK, LOC124904974, EXOC2, ENSG00000258675, ITPR2, ZFP36L1, AURKAIP1,
NOL10, EPRS1, PLD3, MAGOH-DT, PDPK1, DHX38, GLIPR1L1, CXorf58, RNA5SP152, DUX4L37, TRMT5, AL158835.2, TMEM147, AP1G1, RANBP6, CTU2, KLHL5, MAPKBP1, REST, STON1-GTF2A1L, DHRS12, DYNC1LI1, RBM41, HTD2, MORN2,
AL136301.1, METTL9, GEMIN7, PGRMC2, RRAGB, PEX6, ENSG00000250048, TTC16, SH3BP5-AS1, AC009163.7, C8orf88, GLRX, FSD1L, NBEAL2, CRAMP1, PRRT1, ENSG00000242180, ENSG00000234645, NPL, KLHL11, RPS19BP1, COX19, RN7SL121P, ZNF385A, PIAS1,
AFF3, SBNO1-AS1, SH3BP2, CHTF8, CEP85, DROSHA, ITGAM, EDRF1-DT, IFRD2, FAM222A, ENSG00000272145, TARM1, PTPRE, AC135371.1, SP7, ENSG00000265818, HFM1, CREBBP, PEBP4-AS1, SLC6A12-AS1, BRWD1, ZSCAN5A, SLC25A29, RNF227, LOC105370777,
IL1R1, VEGFC, ITGA7, PCBP4, GCHFR, DNAJC7, GPR179, ARFRP1, MIR5091, NFU1, NAT9, PVT1, AC069213.1, ENSG00000133961, PWP1, CAPNS1, RNF32, SLC35E2B, HNRNPMP2, CHST11, OR2W5P, THYN1, AC090970.2, RCC2, H2BC8,
HAGH, SNRK, MRPL20, ALDOA, OSBPL8, ZNF516, SLC25A35, AVL9, RPL37P6, ZNF460, PTAFR, STRA6, SLC6A11, CNTD1, TBCEL, MTA2, ENSG00000262728, TLN1, PRSS55, RPL9, ENSG00000267395, PPP3CC, DTNB, ENSG00000240790, TRAM1,
ZNF385C, ATP6V1E1, ENSG00000267408, ADAM23, RPUSD2, LOC105370887, FAM50B, EFR3B, PROSER3, DDX5, DNAJC17, SLC50A1, RIMOC1, NUDCD1, TENT4A, ENSG00000270332, FKBP10, LINC02352, STAG3, SAAL1, NOVA2, ALOX5AP, FLNB, EFL1, SKIL,
DTL, PLPP1, HOMER2, URB2, MIR6774, TDRD10, SNAP29, FMC1-LUC7L2, FBXO5, HOXC-AS2, LINC02898, TSNAX-DISC1, SDR39U1, FAM76B, COA1, HPF1, GRM3, ZNF671, ANKS3, C1orf174, ATN1, CUTC, LY96, MRPL42, ENSG00000225328,
IRF7, SERTAD3, FAM20B, YIF1B, H1-9P, NEUROG2, ZFP69B, C19orf53, CCSER2, EPHB3, SNRPB, PRKAR2A, AC006238.1, TRIB3, PTRHD1, TCEAL1, NXT1, ENSG00000268510, SLC2A1-DT, SLC22A7, SCRT2, ENSG00000267001, ENSG00000250869, IGHVII-60-1, ATXN7L3B,
AC142472.1, FANCA, CBLL1, ENSG00000259354, KLHDC1, BTF3, DHRS4-AS1, AL513320.1, PEX5, ENSG00000262481, DHX58, BDP1, SIRAL2, LINC02982, ENSG00000269054, BCAT2, ZNRF3-AS1, AC023794.6, FER, ENSG00000250654, MRPS21, HCG25, CEMIP2, ENSG00000270269, SHISA5,
C5AR1, HENMT1, IRAK3, BCLAF1, ENSG00000247317, PTPN12, VN1R48P, NIPAL2, PRPS1, OXA1L, SCFD2, DCP1B, AC002091.1, RNF40, MYO18B, TEMN3-AS1, AC048341.2, ENSG00000237945, ATOSB, CREB5, MECP2, TBC1D14, MRPL44, ENSG00000230955, TULP4,
MPG, TBILA, BCAR3, YWHAQ, APTX, GTF2E1, FKBP5, WDR81, NCBP3, MTMR12, SMDT1, FCHO2, ZNF620, KLHL20, COMMD8, ENSG00000272250, MTRFR, ENSG00000269303, IL6R, ENSG00000255182, NHLRC4, SPPL3, ARHGEF40, CCDC107, ENSG00000205018,
SLU7, MGAT5, SEPTIN8, SFTPC, NUDC, GRK2, RUMY1, AC243960.3, HMBOX1, H4C4, LINC02909, ANKHD1, ENSG00000215440, ENSG00000215117, SLC2A5, IMMT, TENM3, TMEM18, UPF3B, KRT9, CPSF2, RFX3, CSTF1, ANKRD23, WDCP,
ZNF460-AS1, BLOC1S5, MAN2A1, FAM161B, JMJD7, KLHL27, ENSG00000231793, FAM218A, ZNF273, LOC105274304, RFWD3, ENSG00000152926, RNF38, AC133539.1, AP001062.2, CEP290, DHTKD1, GLUD1P3, LINC00237, SLC25A19, AAK1, RPL35, MOB1A, TIGIT, AKT3,
TBXAS1, ENSG00000260572, AP4S1, ENSG00000239969, RARA, ENSG00000229497, AC069148.1, RBM10, ENSG00000206145, HERC4, ENSG00000280326, RPS4Y1P1, RPS13, IBA57, ZFP62, MAST2, NDUFA6, AC074135.2, POU6F2-AS1, MSH5, CAMSAP1, BLZF1, DMXL1, ATG10, AC011471.2,
ENSG00000282774, PTK2, COX7CP3, LMNB1, VPS36, SGTA, ZBTB32, MICAL2, RNVU1-2, ZFHX3-AS1, IQGAP3, LOC124904154, MTO1, INTS6L, RRM1, RNU7-60P, LOC124900372, RBM7, TMPRSS11D, ENSG00000198948, ENSG00000258568, DTX1, C15orf62, EPB41L5, RHBDD1,
ENSG00000234282, SIRT6, TMEM51-AS1, LOC124903398, RPP38-DT, AL158211.3, AC110767.1, RPSAP31, OSBPL11, AARS1, ENSG00000267986, ZNF189, G3BP1, ENSG00000275944, SNHG17, MYO7A, STUB1-DT, THUMPD3-AS1, COG3, MIR1302-8, CDCA7L, SNORD5, CALM1, IQGAP2-AS1, SLC9C2,
MT-TD, R3HDM1, COQ7-DT, ENSG00000248794, TRAJ48, PGP, CCDC88C, CPLX1, ALPK1, AP000255.1, UQCRB-AS1, ENSG00000212127, ENSG00000227775, PAFAH1B3, PHETA1, SMG7, DAZAP1, CAPN10, GNB1, TEX261, METTL2B, TMEM214, GSTZ1, ENSG00000248537, ENSG00000236008,
C1QBP, MBL2, BRD2, FERRY3, CYP7B1, ENSG00000277498, REXO1, CABP5, GRK4, DPH1, EMX1, TLK1, SOWAHA, YWHAG, AC079447.1, ADAMTS16-AS1, ICE2, ZNF98, KIAA2013, HSDL2, ENSG00000232979, AK3, ATP5MGP7, SIPA1, DNAJA1,
ZNF44, AHI1, ENSG00000231381, RPL15, TRGJP2, ABRAXAS2, ARHGAP17, ENSG00000279879, MPDU1-AS1, AC092068.1, LINC01003, HNRNPCP10, MS4A15, MYO16, KCNA2, BMS1, ZFP64, SNX2, AC091564.6, GDA, HOXC4, PNPT1, DIS3L, GYPC, NAA20,
CD4, BCS1L, ENSG00000231304, DYNC1LI2, CHRM1-AS1, NSG2, ENSG00000224007, LLGL2, NKG7, MAFB, ZNF443, LOC105375878, ITM2A, PPCDC, GANC, SAP30, SIRT2, RAB1A, SLC25A30, SIK3, LOC105371083, BTNL8, RNF44, HLA-DQA1, AL355001.2,
APPL2, ENSG00000279886, LINC02632, H2BC5, CALCRL, PIN1, FAN1, ENSG00000269514, TAX1BP1, ZDHHC14, ZFYVE28, C3orf49, NEDD1, ENSG00000269533, AC009309.1, AC013726.1, WASF2, EOLA2-DT, PACRGL, FBXO7, FKBP14, ZNF473, LINC02343, AZI2, ENSG00000272277,
ENSG00000225521, ACTRT3, CYP51A1, MTMR9, ZKSCAN2, UQCRH, CHD4, DARS2, LINC01317, AC008760.2, PAAF1, EPB41L4A, ENSG00000267261, MYO3B, CTC1, RAB40C, ZNF644, ATP5MG, RAD50, CYP2A7, GALNT3, ERI1, BICD2, SUV39H1, RETREG3,
RPUSD4, STAG3L5P, NPTN, PANK4, PTPN13, ENSG00000233825, GFRA1, TMX2, POLDIP3, AMANZI, UPK3A, IL4I1, AHCTF1, IWS1, PHF3, DNAH7, COMT, LRRC28, LOC100507250, SFMBT1, CTBP1-DT, CREB3L4, IFITM9P, CTSS, TFPI,
ZNF253, ENSG00000267002, HSD11B1L, TEAD1, ENSG00000200198, ZNF629, N4BP2L1, ILDR1, FBXW9, IRF2BP1, H2AZ2-DT, AAR2, ZNF81, MANEAL, PCM1, ATPAF2, HMOX2, ODAD3, SLC26A2, ATL3, UBALD1, GAPDHP74, AC012368.1, GRHPR, OGFRL1,
WDR45B, ACAD11, SNORA63, CETN3-AS1, ENSG00000273724, RGCC, DNAAF10, COPS8-DT, GMFB, PNMA1, CXXC5, MRPL41, AP001107.3, MYLK, ENSG00000229539, TSSK3, PPP2R1A, RDH14, ABHD4, GTF2H3, ZNF91, AC007610.2, DPY19L3-DT, ENSG00000266718, KIF7,
PGM2, TOMM6, RNU7-143P, SRPK2, ENSG00000277072, NRSN2, PPTC7, VPS72, ZPBP2, RNF213, IGLVIV-65, TRIM13, ARAP2-AS1, FOSL1, LOC105369167, PLEKHH1, NRF1, LYSET, C2, LINC00652, PPP1R26-AS1, FERMT3, LTB4R2, KDM4A, CALD1,
EXOSC7, ENSG00000226942, ARL4A, AKAP8, SLC41A3, AC010445.1, NOL7, STAT1, BPGM, MAK, TNFRSF17, NDFIP2-AS1, GAS5, NKILA, LPIN1, KDM7A-DT, MIF4GD-DT, ABCC5, RAMP2, ENSG00000231703, CCDC47, ENSG00000230729, ENSG00000279250, DLGAP2, AL356441.1,
PRELID3BP5, ELOVL6, GAS1RR, GPATCH3, BTD, GFM2, ARMCX4, ENSG00000279684, WASHC5, HMGXB4, LILRB2, ZNF616, NAA50, PCCA, RPS15A, GOLGB1, MIR532, BCL11B, ACSM3, VCAM1, RFC1, RPPH1, CCDC157, ENSG00000254427, IDUA,
TRIM24, LINC01134, RIT1, DDX39A, ACBD7, PSKH1, GEMIN5, RNA5SP144, RMND1, AC026191.1, ALDH1B1, CMC4, IDO2, GNS, MAP2K3, CLDN12, ENSG00000277782, ENSG00000240535, CATIP, LOC101928053, PIGA, BSDC1, AL353708.3, AC130710.1, AC134508.1,
ASNSD1, CMC1, ZNF565, PLA2G4B, CCDC13-AS1, DPYSL2, KCTD6, INO80D, AC027290.1, ACOX3, SNORD95, AP005120.1, AMT, PPP1R9B, FOXK1, THBS1, PPT1, MEX3D, FRYL, GPT2, POLE2, PTBP2, ENSG00000265888, LINC02068, PITPNM2,
MRPL12, RASGRP3, SELENOI, BBS10, APBB1IP, PLCXD1, PAX5, LOC100288637, ARHGEF25, ENSG00000268173, TECR, CCDC69, SDC1, CDC42EP4, ZFAND2A-DT, PAQR3, AC008264.2, TLE3, TACR1, LARP1B, KCND2, ENSG00000260714, THRAP3, SCAP, CCDC134,
ENSG00000272894, CEP350, MYL4, ZMPSTE24, SIGLEC10, AC119396.1, DCLRE1B, LDLRAD4, GLRX3P1, HLA-C, MT-ND5, GPSM2, CATSPERE, SDHAF2, TNC, MORF4L1, FANCG, ENSG00000111671, DENND1C, ENSG00000255835, DHRS1, COG5, RPS20P28, DICER1-AS1, AL121829.2,
TNFRSF18, ENSG00000203761, NIT1, UBR7, RNF170, PIK3CD-AS1, RABL3, MYO1E, IFIH1, ENSG00000273189, NUTF2, ARHGEF7, OGDH, OR13C1P, TNRC6C, TDP1, TPR, BRPF1, NUFIP1, GPR158, AC010654.1, PPP2R3B, DHRS13, STRC, EXOC7,
OSBPL3, RBM26, SNORD20, ENSG00000254699, UGGT2, FBXO34, TGDS, SLC35F6, ENSG00000236153, ENSG00000273654, RAD21, NCOA2, NUDT1, ENSG00000249085, VILL, PLD6, GLUD1P2, CXXC4-AS1, DNAJC14, AL512625.2, NAMPT, HLA-L, SNURF, CHMP3, LHPP,
AC108673.2, MS4A7, SKA1, CENPH, VPS13A, MIR193A, ENSG00000271048, EEF2KMT, CORO7-PAM16, MCOLN1, UTP6, ABHD14A, ZNF140, GNB2, ELP3, NCF4, ZNF778-DT, IL27, ETV2, ACER2, CHIC2, ENSG00000250507, PIGX, ENSG00000268163, FOXA3,
LRRD1, ENSG00000279329, MIR574, AC233992.3, ENSG00000242411, TTLL9, GHDC, RN7SL132P, ZDHHC1, ENSG00000267676, HLF, ITPR3, PYROXD1, ENSG00000237298, MILIP, FAM47E, LINC02236, TEF, RARG, SDCBPP1, CGRRF1, PMEPA1, RMP24, CAAP1, CCDC28A-AS1,
GALNT7-DT, MRPL30, CDH11, ENSG00000279476, ENSG00000234142, ZNF177, MARS1, Z95114.4, GNAT1, ENSG00000268133, CNOT3, DEPTOR, VGF, MTERF4, CTNS, POU2AF3, LOC101927143, FGF5, GZMA, CCNT2, TRMT1, RNPEP, MIMS1, DPY19L1, VSIG1,
ENSG00000223797, CETN2, C8orf44, CTNNA1, SMARCC1, CAPZB, CAMTA1, IRF8, INO80, CEP44, DGKA, CNIH4, CEP170, VAC14, AL138831.2, AC009086.2, EPS8L2, STAT2, METTL15, LINC01104, GTF2A1L, TRIB1, KLF13, RIOX1, AL450344.3,
USP48, DIDO1, EML5, FHIP1B, ENSG00000270069, FHL2, MAST1, RNA5SP371, AP1B1, LOC122526780, RN7SKP258, NSD1, UBE4B, STAC3, ENSG00000238132, CDC26, GPR107, RMP24P1, ZNF890P, NCDN, NUDT15, SNHG1, CCDC74A, AC104836.1, AGBL1,
TAOK3, NCEH1, KNSTRN, MBD4, ENSG00000262660, ENSG00000260338, DERL2, ENSG00000254483, AP003392.4, RNPC3, KRTAP9-3, ZNF551, ENSG00000257921, ZNF77, ST13P15, CHAMP1, ATXN7L1, RILP, NEK7, ZNF468, WNT1, LOC124904769, DDX1, H2AZ1, ESPL1,
ENSG00000250600, FAM174A, TSPAN18, EIF2B5, 5S_rRNA, CPEB4, LBH, VPS8, KLF6, ENSG00000249881, ENSG00000256646, KLF8, ZNF610, KLF2, RGMA, CASK, HLA-DOA, IGHVII-30-21, PLP1, CAMP, DPP8, VDAC1, DDX39B-AS1, COPZ1, KBTBD7,
HPS6, PUS10, MBD5, REV1, PTPN14, SLC20A2, ALMS1, CDK10, LOC124900296, EPHX1, ENSG00000270316, FAM86DP, HLA-E, NIPSNAP1, TBPL1, GSN, ADD3, BCL2L2, GAS7, MTCO2P5, TMEM116, LRRC55, DSCR9, HILPDA, ENSG00000269896,
FANK1, ENSG00000227766, SLC48A1, MAD1L1, MAN1A1, RGS5, KIF1C, ZNF546, CASTOR2, ZNF721, TMEM232, ENSG00000260000, IFNGR2, AC005609.5, ATP6AP2, MOB3A, TOB1-AS1, SLC30A5, NSMAF, PKN1, NAXD, MSL1, RND3, LOC101928796, ISY1,
ENSG00000246982, YDJC, AC015802.4, METTL3, RAB6A, RNF213-AS1, EDRF1, TPM1, RN7SL172P, SSBP2, SMCHD1, COX18, ULBP2, ZPR1, RN7SL45P, FARSB, ENSG00000273004, LOC105372430, GTF3C2-AS1, KIF2C, RNU4-52P, NHLRC1, MS4A6A, AFG3L1P, ATP5MC3,
AP004609.3, MMAB, AL359711.2, CENPS-CORT, ZNF606-AS1, AC074032.1, METTL13, SETD1A, MIR210HG, AC084809.1, MYOM1, PELP1, H2AC6, LINC03052, ZNF571, SYMPK, ATR, ENSG00000181135, ENSG00000260851, ENSG00000273249, RAD52, ZNF675, POLR2B, ZNF658, ENSG00000235369,
FOXK2, GREM2, ATP5PB, F11R, ADK, MCCC2, LYST, DNMT1, WDR87, CUL5, PTOV1-AS1, TNFRSF11A, PDZD8, PRSS56, C10orf88B, DCP1A, AP001120.1, COA6-AS1, RMND5B, ENSG00000271853, OR4A17P, NECAP1, GLI4, ENSG00000268744, ZFX,
EID2, AKAP9, ERCC3, BICRA-AS2, P3H4, CD70, ANKRD11, SEPTIN7P1, APOL3, POP4, MNX1, DHX9, EEF1G, GNE, LINC02366, SYNGR3, SIRT5, ENSG00000223398, DOCK4, DNAAF1, TSNAX, BRWD3, LYSMD3, HMGCL, P4HA1,
IRF2-DT, FAM161A, AL118558.3, TOP3A, RNU6-432P, KLHL26, EOLA1-DT, SH2D4A, ENSG00000231018, NAF1, ENSG00000239523, PALM3, CRACR2B, PPP4R3B-DT, PRKAB2, MMACHC, SPOPL, ISLR2, PIGG, RNA5SP463, TUT1, RN7SKP8, ENSG00000234695, ENSG00000226200, HERPUD1,
SLC7A9, ENSG00000279446, RAD23B, PMS2P4, TATDN1, GLRX5, GOLGA5, FZD1, AC020978.3, ZFTRAF1, TRD-AS1, PIGM, EAF2, GSK3B, DNAJB8-AS1, BTBD1, FBXO27, ENSG00000237797, XKRX, PIGW, KBTBD2, PLRG1, FMO5, TAPBP, ZBTB7A,
RNU6-927P, OVCA2, HSD17B1, AL355483.1, GFM1, HES4, EME1, BANF1, TFDP1, GABARAP, SMKR1, AC008875.1, BRAP, ZNF677, ENSG00000215838, ENSG00000238123, RECQL5, SNHG21, ENSG00000165121, TATDN2, TVP23B, SH2B1, ENSG00000182000, CRADD, PDCL3,
WDR73, TMEM45A, NOTCH3, RNA5SP184, MAP1LC3B2, ENSG00000262099, ARRB2, RASSF5, CAPN1, AC100791.2, LURAP1, ENSG00000257355, WDR1, ZNF324B, VPS37A, RPL3P1, ENSG00000250711, SOX9-AS1, TRIM29, SERF2, ATP6AP1, DUT-AS1, NDUFB5, VSIG10, COQ2,
ATP5F1A, SNORD54, ZDHHC17, POLR1E, ENSG00000265257, SNX16, ENSG00000260746, RNASEK-C17orf49, ZNF396, ALDH18A1, FGFR3P3, MRPS9, TAF8, RSPH1, CLCN5, ENSG00000279032, ITGB2, PITPNA, HMGN2, LINC02014, PTGFRN, UBE2Q2P13, LHFPL6, HAUS5-DT, BMAL1,
ENSG00000151327, ZNF792, KLHL25, AC092674.1, AC114730.2, DDX55, SNORA68, ENSG00000200488, GRIN2A, DEF6, SDHB, ZC3H7B, NOM1, ITGAD, SPATA32, FANCE, MIR4322, TUFM, LINC00365, MRPL49, FADS2, ITGB3BP, PFKFB3, ADCY3, UMAD1,
SLC16A3, MISFA, ACAP2, NAE1, CHCHD4, SIRT1, IFT38, COL9A2, LNX1, ALDH7A1, LINC00339, MIR602, MAPK3, ENSG00000259799, AP001360.1, ENSG00000225076, BZW2, CUL1, RUNX3, AL358472.4, TIMM9, ADAT1, CRNKL1, KRT223P, EXO1,
ERGIC2, MIR153-1, ID2-AS1, MIR5087, ANP32B, VPS37B, LMO4, SET, KCTD21, CYP4V2, RN7SL592P, PLSCR3, QKI, SREK1IP1, ENSG00000264772, GIGYF2, ZBTB1, DYRK3, RAN, ENSG00000213160, GRK3, UBXN11, CD40, DDX39B, BCCIP,
ENSG00000256948, ADRM1, AC067930.3, FOXN2, ZNF627, SLC35A2, ZNF830, RNU6-1287P, ENSG00000271361, ZNF559-ZNF177, MIR191, ENSG00000253603, PHC2, CTBS, VKORC1, RPRD1B, SDHAF3, ACACA, RPP14, SMG1P5, LONRF2, MIR218-2, SLC38A4-AS1, ENSG00000279103, LIMK1,
MRPS33, PALM, NIN, ENSG00000277830, AC006146.1, TBCB, TIAM1-AS1, PLEKHM1, IL23A, GGCX, CFL1P1, ZNF426, OSBPL10, SRRD, UBXN1, UMPS, SCAMP1-AS1, CD69, JDP2, RXRA, CDKN2C, FLYWCH2, CEP76, MT1E, GRHL1,
PI16, NCAM1, PNPLA4, TREX1, ZNF143, CD79B, ENSG00000100101, ENSG00000230337, TBL1XR1, STIMATE, SNORD26, SPATC1, ENSG00000255517, AL359979.1, AURKA, POLR2L, ATP11A, ABCC3, GVQW3, TLR4, ZFP36L2, ENSG00000273106, LRP2BP, H1-5, LOC124903667,
AC024614.1, GLI1, FCRL6, ENSG00000226853, RNA5SP46, AC008897.2, AFTPH, ZNF740, CRHR2, ETNK1-DT, LARP4, BANP, ENSG00000233491, FAM53A, TEX264, U2SURP-AS1, RNF13, CIRBP, TMEM263, CCL17, TRAJ42, BCL2L13, OCIAD2, DLX2-DT, CD72,
LINC01656, RPL9P24, IGLV6-57, FAM66B, TMTC2, TMEM200A, AP001476.3, AC004908.2, ENSG00000272269, EXTL3, CRELD1, ATG12, GPLD1, USP43, TGIF2, ENSG00000200084, ZNF773, KLHL32, PDSS1, ENSG00000283580, SLC8B1, AC243965.2, AL590666.3, RN7SKP114, CCNB2,
CYBA, MARCHF5, MTFR2, AC017104.3, ATAD3C, ENSG00000225978, AC063923.2, ABLIM2, KDM5C, DEXI, ENSG00000258504, SPIB, RNU5F-1, ENSG00000203307, SETMAR, CSF2RA, LDC1P, ENSG00000215790, KRT7, RNF157, AC134772.1, CARHSP1, ENSG00000225407, CENPQ, BAG1,
ENSG00000264300, CDCA7, ENSG00000272752, ENSG00000267778, GGCT, LOC124903037, DICER1, DAZL, DUS4L, UBL7, L3MBTL1, MCRIP2, PDE4C, AC012593.1, GPER1, RSBN1, ENSG00000250705, ARHGAP24, ENSG00000260103, RPL18P10, LERFS, POLR2J2-UPK3BL1, NKAIN4, ENSG00000230695, BX323046.1,
AK2, POLD2, DEAF1, AL359764.1, TRIM37, RPL23AP97, ENSG00000262304, TRAPPC13, TMEM208, LOXL4, MCM6, MOCS3, LGALS8, ITFG2, PDZD7, CCDC92B, ZNF530, OSGIN2, PFDN4, SIGLEC15, CFAP410, ICAM4, SLC25A4, ZNF713, PDHA1,
ATP6V1D, PAX8-AS1, TPX2, RPS3AP46, BET1L, RPS16P6, SERHL2, RNF214, TNFRSF14, TMEM167B, SCP2, GALT, URB1, XRCC2, OSGIN1, FLJ38576, UNC119, ODR4, LZTS2, VASH2, FAM3C, STK32C, LINC01703, SRGN, AQP1,
SLC35D1, SBDS, ENSG00000226419, CYB5R5, CHST7, NACC1, ZBTB4, RNU6-466P, XTBD1, ENSG00000279428, ZNF691-DT, PA2G4, ENSG00000250174, INTS6-AS1, WNT2B, AL022157.1, ATP6V1G2-DDX39B, MSH2, ASB16-AS1, MYO19, LINC01304, ALKBH2, SQOR, AK7, KIT,
TCF12, ABHD3, ST6GAL1, AC010974.1, NME6, C1GALT1C1, TOR2A, MIR4258, SLC23A3, TLR1, CLCN4, POLE4, NDFIP2, RIN2, AHSA2P, MIR3613, MYSM1, TMEM128, VMAC, EIF4G3, ENSG00000203395, HPS5, OR13A1, RAD51-AS1, ANGEL1,
RPS12, MLLT3, HNRNPA3, PRDX2, RBMS2, PSMD14, S100A13, TMED8, TENT5C, C1D, ENSG00000259053, RUFY2, ELK4, ZDHHC16, ZFP90, SPTLC3, SHQ1, ENSG00000267147, ARL14EP, ENSG00000282501, FAHD1, EEF1D, MED1, DAGLB, RGS12,
METTL6, NUP85, AC243585.2, HDHD2, ZNF138, LINC01053, PIK3C2B, PIGK, MYH2, ENSG00000214347, BKGD, MSANTD3, TMOD1, CDKL3, AC127002.2, AL591222.1, ENSG00000271272, AC016257.1, MRPS12, SUGT1-DT, LOC124900414, WDR86-AS1, RAB11A, ZNF689, MPHOSPH10,
GPR35, PPP1R35, THAP7-AS1, IL13, MTRES1, ATP7A, USP22, CMA1, ARHGAP19-SLIT1, GATB, TARBP2, SAMD3, ENSG00000270344, RTKN, LINC01285, MIR23A, RNU6-446P, ENSG00000269473, AP001469.3, NDUFS3, AL158207.2, PLAAT2, CCNC, MRPL2, ENSG00000257221,
POLRMT, ADGRG1, ENSG00000233720, LRRC37A11P, ENSG00000235013, GSTP1, LOC101927661, MCMBP, MED17, TENT5B, TMEM235, ASCL3, EXOC6, MIR4757, SRR, BUB1B, NCBP1, MTMR1, LMTK3, PRC1, RPS25P7, PTGR3, ENSG00000248092, SLC4A8, IL5,
MIA2-AS1, ACTR2, FDXR, HADHA, CPSF6, PDE5A, LOC102723690, LOC124904048, ETS1-AS1, LOC100652758, ENSG00000272741, IL17RA, ENSG00000272617, S100A10, WEE2-AS1, PRDX1, PDLIM5, ARPC5L, ZNF225-AS1, RPL5P24, H2BC21, MIR1256, RAPGEF1, NOL3, RNGTT,
TSPYL4, PPP3CB-AS1, PDCD2, SHD, ADCK2, GPR137C, FAM168B, AL451085.1, FBXO8, ENSG00000244036, AMN1-AS1, GTF3C1, TEC, SRP14-DT, ENSG00000272195, BLTP2, ZNF341-AS1, ZMIZ1-AS1, IRAK2, NINJ2-AS1, ADRA2B, ENSG00000259080, FAM120AOS, ANTXR1, AC005229.4,
MYPOP, AC073842.2, MIR1289-1, AQP6, NUFIP2, AC089999.1, RNASE4, PGPEP1, VTRNA1-2, FLJ13224, UNC93B1, LOC102723971, DCTN4, CNIH3, ATP1A4, MRS2P1, WTAP, AC005522.1, INSIG1, MATCAP1, CHERP, KANSL1, TVP23A, AC139149.1, RNU6-1149P,
TICRR, DDX24, PREPL, PRKAA1, KCNN4, ZNF609, FBXL6, R3HDM2, ENSG00000277916, COX5A, ENSG00000262619, LDLR, CTU1, VASP, CLPB, BLK, ENSG00000275033, UBE2L5, RHOT1, RRAD, TPRKB, TRIM3, FYRD1, PPP4R1, GPR89P,
SLC16A14, LIPE, ENSG00000224505, EPN2-AS1, EIF5A, ENSG00000227487, AC025031.4, ZNF606, ENSG00000258352, PDE4A, RNU7-38P, CCDC77, NOP9, TMEM256, OXNAD1, GORAB, SOS1, ENSG00000272282, RNA5SP21, MIR4999, CIZ1, TASOR, VAMP3, LPGAT1, CLEC20A,
ABCB1, HLA-F, TMA16, AC068473.2, ENSG00000258706, ACTR1A, HIKESHI, PPP1R13B-DT, FBXO38, AL392046.1, CRYBA2, SLC35E1, PIERCE2, TULP2, REEP6, SNRPN, LINC02741, ENSG00000272172, LINC00933, ABHD8, ZNF286B, GOLGA1, FHL1P1, KMT2C, AKAP7,
ITPKC, EID2B, RBM3, PACSIN2, ANKHD1-DT, INKA2, DDHD1, ENSG00000283352, PTPRJ, ZNF747, PGLS-DT, BUB3, ENSG00000258658, SAILR, ENSG00000226226, SLC30A7, LATS2, PMFBP1, MFSD6, INPP5F, IKBKE-AS1, NEMF, GAK, ARPP19, PWWP2A,
MAP2K1, ZC2HC1C, MPPE1, AC010761.2, KHNYN, VEPH1, EFCAB6, MIR3621, AC103591.3, PHPT1, MAJIN, AL450263.1, AL359232.1, NUB1, ENSG00000255663, RCHY1, TTC39C, GPR183, SFMBT2, ARHGEF17, PHF8, SWSAP1, AC122710.1, TMEM183A, LINC02947,
UTP3, INF2, AC004233.2, ENSG00000215034, C1orf105, SPDL1, ENSG00000231881, TMEM91, PLA2G15, LAMP1, TNFRSF13C, TMX2-CTNND1, VPS33B-DT, GET1, MNT, ENSG00000260479, SCRT1, SCML2, PSMC4, EMC8, MAPK8IP3, LDHD, RPL14P1, AC073046.1, PNN,
ACAT2, DNAJC3, EPHX2, GM2A, ADAMTSL4, MTIF2, HMGA1, LRP5, DYDC2, AC093904.1, SMIM26, CBX5, SLC25A36, ETFBKMT, IFT81, WASHC3, IRGQ, ENSG00000239528, ENSG00000267140, TMEM160, ARL16, MRPL32, STIM2, ENOX2, SYS1-DBNDD2,
ENSG00000255085, KRTAP5-AS1, BLTP3B-DT, CDH26, HISLA, UBAC2, AXIN2, ZNF232-AS1, FCRL5, CCDC13, MARCHF6, MRPL10, POLR2M, DHX35, LY86, GLS, RPUSD1, ENSG00000169084, SVIL, CDC50A, ZNF418, SPAG7, CADPS2, RPS8, ABAT,
MAP1S, BAIAP2, SNORD84, ZMAT2, ENSG00000231909, ENSG00000223799, TRIM35, MICOS10-DT, MYEOV, RCBTB1, S100A14, RAB30, PIK3C3, FAM228B, ATP6V0E1, C1orf74, PATL1-DT, EIF3KP3, EPCIP-AS1, PROCR, RNU1-77P, SYNE3-AS1, BMF, RNA5SP283, PPIEL,
MIR1269A, CD9, NGFR, LINC01307, PLD2, AL021707.5, STX10, CCDC174, ENSG00000261832, SYNJ1, WDR5B, SH2D2A, ENSG00000231770, HINT2, SLC37A1, RPS5, ADIPOR2, PRRX1, TMED2, SEC11A, EPM2A, HDGFL3, ADGRE3, CEP83, PILRA,
FOXRED1, TRIM65, MIS18BP1, CLSPN, ENSG00000261242, DPH6-DT, MED11, ATAD3A, EIF4A1, CACNG1, NOAZFP, ATG16L1, UBR1, ENSG00000255790, LRRC8B, RABGAP1L-AS1, ANKRD36C, ASB9, AC009133.2, EEF1AKMT3, TMEM277P, ENSG00000260209, MFN2, LOC124905134, VPS18,
AL139424.1, ENSG00000244573, CCDC51, F8A1, HIGD2A, SUGT1P4-STRA6LP, POLM, ENSG00000272647, LOC101927609, ENSG00000232298, SGMS1, RAB8B, ZNF827, AC005288.1, DOCK2, MICAL1, LILRA4, SCRN1, NUDT14, GORASP1, ABCC8, NUCB1, PBK, USP34-DT, IMP4,
LDAH, ZNF101, EPS8L1, RPL17P30, MVB12A, VLDLR-AS1, RASGRP4, RPL23A, TSPOAP1, KIF22, HDAC8, TRAF3, NRAV, ENSG00000272896, C6orf52, LINC00908, AC107074.1, SNTG2, LINC02356, LOC100422399, ENSG00000279988, LCDR, ENSG00000235819, ENSG00000229582, MKLN1-AS
